Gene list: GOBP_NEGATIVE_REGULATION_OF_CYCLIN_DEPENDENT_PROTEIN_SERINE_THREONINE_KINASE_ACTIVITY
Species: Mus musculus
Database: MSigDB 2026.2.Mm, GO biological process
Description: negative regulation of cyclin-dependent protein serine/threonine kinase activity
Exact source: GO:0045736

Members (17):
Cdk5rap2, Wee2, Tfap4, Inca1, Men1, Cdkn2a, Cdkn2c, Lats1, Cdk5rap1, Casp3, Lats2, Cdk5rap3, Kat2b, Cdkn1a, Apc, Cdkn1b, Fbxo7
